# Spinocerebellar ataxia type 4

Organism: Homo sapiens
Source: Orphanet rare diseases and associated genes

Spinocerebellar ataxia type 4 (SCA4) is a very rare progressive and untreatable subtype of type I autosomal dominant cerebellar ataxia (ADCA type I) characterized by ataxia with sensory neuropathy.

Associated genes (1):
- PLEKHG4 (pleckstrin homology and RhoGEF domain containing G4): candidate gene tested, (not yet assessed) PMID:21267591 PMID:18293026 PMID:20301317

Identifier: ORPHA:98765
Parent terms: is a Autosomal dominant cerebellar ataxia type I
